# abnormal gonadotroph morphology

Organism: Mus musculus (genes given as human orthologs)
Source: Harmonizome dataset MPO Gene-Phenotype Associations
Set type: phenotype
Association: gene-phenotype associations from phenotyping studies of knockout mice
Measurement: association by various assays depending on phenotype

any structural anomaly of the anterior pituitary cells that can produce both follicle stimulating hormone (FSH) and luteinizing hormone (LH) (Mammalian Phenotype Ontology, MP_0008325)

Genes (14):
IRS2, LHX3, PRL, PITX1, ANXA1, LHX4, SMPD3, OTX2, PITX2, WNT4, NR5A1, FSHR, DRD2, KL

Link: http://www.informatics.jax.org/searches/Phat.cgi?id=MP:0008325
